Gene list: GOBP_OXOACID_METABOLIC_PROCESS
Species: Mus musculus
Database: MSigDB 2026.2.Mm, GO biological process
Description: oxoacid metabolic process
Exact source: GO:0043436

Members (962):
4930438A08Rik, 4933405O20Rik, Aadat, Aasdh, Aasdhppt, Aass, Abat, Abcb11, Abcc1, Abcc10, Abcc2, Abcc4, Abcc9, Abcd1, Abcd2, Abcd3, Abcd4, Abcg2, Abhd2, Abhd3, Acaa1a, Acaa1b, Acaa2, Acaca, Acacb,
Acad10, Acad11, Acad12, Acad8, Acad9, Acadl, Acadm, Acads, Acadsb, Acadvl, Acat1, Acat2, Acbd5, Acbd7, Acly, Acmsd, Acnat1, Acnat2, Aco1, Aco2, Acot1, Acot11, Acot12, Acot2, Acot3,
Acot4, Acot5, Acot6, Acot7, Acot8, Acot9, Acox1, Acox2, Acox3, Acoxl, Acsbg1, Acsbg2, Acsbg3, Acsf2, Acsf3, Acsl1, Acsl3, Acsl4, Acsl5, Acsl6, Acsm1, Acsm2, Acsm3, Acsm4, Acsm5,
Acss1, Acss2, Actn3, Adh1, Adh4, Adh5, Adh6a, Adh6b, Adh7, Adi1, Adipoq, Adipor1, Adipor2, Adpgk, Adss1, Adss2, Adtrp, Afmid, Agmat, Agt, Agxt, Agxt2, Ahcy, Ahcyl1, Ahcyl2,
Ahr, Aig1, Akr1a1, Akr1b1, Akr1b7, Akr1c12, Akr1c13, Akr1c14, Akr1c18, Akr1c19, Akr1c20, Akr1c21, Akr1c6, Akr1cl, Akr1d1, Akt1, Akt2, Aldh18a1, Aldh1a1, Aldh1a2, Aldh1a3, Aldh1a7, Aldh1l1, Aldh1l2, Aldh4a1,
Aldh5a1, Aldh6a1, Aldh7a1, Aldh8a1, Aldoa, Aldoart2, Aldob, Aldoc, Alkbh7, Alox12, Alox12b, Alox12e, Alox15, Alox5, Alox5ap, Alox8, Aloxe3, Amacr, Amdhd1, Amdhd2, Amt, Angptl3, Angptl4, Ank, Ankrd23,
Ankrd26, Anxa1, Aoah, Aox1, Apip, Apoa4, Apoa5, Apoc1, Apoc2, Apoc3, Apoe, App, Appl2, Arg1, Arg2, Arl2, Armc5, Arnt, Arv1, As3mt, Asah1, Asah2, Asl, Asns, Aspa,
Asrgl1, Ass1, Atcay, Atic, Atp1a2, Atp1a3, Atp2b4, Atp6v1b1, Atp8b1, Auh, Avp, Avpr1a, Azin2, Baat, Bcat1, Bcat2, Bckdha, Bckdhb, Bckdk, Bcl2l13, Bco2, Bdh2, Bhmt, Bhmt2, Blmh,
Bloc1s6, Blvra, Bpgm, Bphl, Brca1, Btd, C1qtnf2, C1qtnf9, Cacna1a, Cad, Camp, Carnmt1, Carns1, Cav1, Cbfa2t3, Cbr4, Cbs, Ccdc3, Ccdc92, Ccdc93, Cd36, Cd74, Cdo1, Ceacam1, Ceacam2,
Ces1a, Ces1b, Ces1c, Ces1d, Ces1e, Ces1f, Ces1g, Ces1h, Ces2a, Ces2b, Ces2c, Ces2e, Ces2f, Ces2g, Ces2h, Cln3, Clstn3, Cmah, Cmas, Cnr1, Col6a1, Comt, Cop1, Cp, Cps1,
Cpt1a, Cpt1b, Cpt1c, Cpt2, Crabp2, Crat, Crot, Crtap, Cryl1, Crym, Cs, Csad, Csgalnact1, Csl, Cth, Cthrc1, Cyb5a, Cygb, Cyp1a1, Cyp1a2, Cyp1b1, Cyp26a1, Cyp26b1, Cyp26c1, Cyp27a1,
Cyp2a12, Cyp2a4, Cyp2a5, Cyp2b10, Cyp2b19, Cyp2b23, Cyp2b9, Cyp2c23, Cyp2c29, Cyp2c37, Cyp2c38, Cyp2c39, Cyp2c40, Cyp2c50, Cyp2c54, Cyp2c55, Cyp2c65, Cyp2c66, Cyp2c67, Cyp2c68, Cyp2c69, Cyp2c70, Cyp2d10, Cyp2d11, Cyp2d22,
Cyp2d26, Cyp2d34, Cyp2d9, Cyp2e1, Cyp2f2, Cyp2j11, Cyp2j12, Cyp2j13, Cyp2j5, Cyp2j6, Cyp2j7, Cyp2j8, Cyp2j9, Cyp2s1, Cyp2t4, Cyp2u1, Cyp2w1, Cyp39a1, Cyp3a11, Cyp3a16, Cyp3a41a, Cyp3a44, Cyp4a10, Cyp4a12a, Cyp4a12b,
Cyp4a14, Cyp4a29, Cyp4a30b, Cyp4a31, Cyp4a32, Cyp4b1, Cyp4f13, Cyp4f14, Cyp4f15, Cyp4f18, Cyp4f40, Cyp4v3, Cyp7a1, Cyp7b1, Cyp8b1, D2hgdh, Dagla, Daglb, Dao, Dbi, Dbil5, Dbt, Dcaf5, Dcxr, Ddah1,
Ddit4, Ddo, Decr1, Decr2, Dgat1, Dgat2, Dglucy, Dhfr, Dhrs3, Dhrs9, Dhtkd1, Dlat, Dld, Dlst, Dpep1, Dpep2, Dpyd, Dpys, Ech1, Echdc1, Echdc2, Echdc3, Echs1, Eci1, Eci2,
Eci3, Edn1, Edn2, Egln2, Ehhadh, Eif2ak3, Eif6, Elovl1, Elovl2, Elovl3, Elovl4, Elovl5, Elovl6, Elovl7, Eno1, Eno2, Eno3, Eno4, Enoph1, Enpp1, Ep300, Ephx1, Ephx2, Erfe, Erlin1,
Erlin2, Ero1a, Ero1b, Errfi1, Esrrb, Etfa, Etfb, Etfbkmt, Etfdh, Fa2h, Faah, Fabp1, Fabp2, Fabp3, Fabp4, Fabp5, Fabp6, Fads1, Fads2, Fads2b, Fads3, Fads6, Fah, Fahd1, Fahd2a,
Fasn, Fbp1, Fcer1a, Fgf15, Fgfr1, Fgfr4, Fh1, Filip1l, Fkrp, Flcn, Fmo1, Fmo2, Fmo4, Folh1, Folr1, Foxk1, Foxk2, Fpgs, Ftcd, Gabrb3, Gad1, Gad2, Gale, Galk1, Galt,
Gamt, Gapdh, Gapdhrt, Gapdhrt2, Gapdhs, Gatm, Gba2, Gcat, Gcdh, Gck, Gclc, Gclm, Gcsh, Gdf15, Gfpt2, Ggt1, Ggt5, Ghsr, Gip, Git1, Gk, Gldc, Gls, Gls2, Glud1,
Glul, Glyat, Gm4952, Gne, Gnmt, Gnpda1, Gnpda2, Got1, Got1l1, Got2, Gpam, Gpat4, Gpd1, Gpi1, Gpihbp1, Gpr87, Gpt, Gpt2, Gpx1, Gpx4, Grhpr, Gsta1, Gstm1, Gstm2, Gstm4,
Gstm7, Gsto1, Gsto2, Gstp1, Gstp2, Gstp3, Gstz1, Gulo, Haao, Hacd1, Hacd2, Hacd3, Hacd4, Hacl1, Hadh, Hadha, Hadhb, Hal, Hao1, Hao2, Hdac4, Hdc, Hgd, Hibadh, Hibch,
Hif1a, Hk1, Hk2, Hk3, Hkdc1, Hlcs, Hmgcl, Hmgcll1, Hnf1a, Hnf4a, Hoga1, Hpd, Hpdl, Hpgd, Hpgds, Hsd17b10, Hsd17b12, Hsd17b4, Hsd17b8, Hspa12a, Htr2a, Htt, Idh1, Idh2, Idh3a,
Idh3b, Idh3g, Ido1, Ido2, Ier3, Ifng, Igf1, Ighe, Il1b, Il3, Il4i1, Ilvbl, Inpp4a, Ins1, Ins2, Insig1, Insig2, Insr, Irs1, Irs2, Ivd, Jmjd8, Kat2b, Khk, Kif12,
Klhl25, Kmo, Kyat1, Kyat3, Kynu, L2hgdh, Lao1, Lcn5, Ldha, Ldhal6b, Ldhb, Ldhc, Ldhd, Lep, Lias, Lipa, Lipc, Lipe, Lipg, Lipt2, Lonp2, Lpgat1, Lpin1, Lpin2, Lpin3,
Lpl, Lta4h, Ltc4s, Malrd1, Mapk14, Mapk9, Mars1, Mat1a, Mcat, Mccc1, Mccc2, Mcrip2, Mdh1, Mdh1b, Mdh2, Me1, Me3, Mecp2, Mecr, Mfsd2a, Mfsd8, Mgat4a, Mgll, Mgst2, Mgst3,
Mid1ip1, Mif, Mir199a-2, Mir1a-1, Mir1a-2, Mir214, Mlst8, Mlxipl, Mlycd, Mmut, Mpc1, Mpc2, Mpi, Mpst, Mri1, Mrps36, Mrs2, Mtap, Mtarc1, Mtarc2, Mtch2, Mthfd1, Mthfd1l, Mthfd2, Mthfd2l,
Mthfr, Mthfsl, Mtln, Mtor, Mtr, Mtrr, Mttp, Myc, Myo5a, Myog, N6amt1, Naaa, Nadsyn1, Nagk, Nags, Nanp, Nans, Nat8l, Ncf1, Ncor1, Ndp, Ndufab1, Ndufs6, Nfe2l1, Nit2,
Nme1, Nme2, Nmnat2, Nos1, Nos2, Nos3, Nox4, Noxred1, Npc1, Npl, Nr1d1, Nr1h2, Nr1h3, Nr1h4, Nr5a2, Nucb2, Nupr1, Oat, Oaz1, Obp2a, Ogdh, Ogdhl, Ogt, Olah, Otc,
Oxsm, P2rx7, P4ha1, P4ha2, P4hb, Padi3, Pah, Pam, Pank2, Papss1, Papss2, Park7, Pcbd1, Pcbd2, Pccb, Pck1, Pck2, Pcx, Pdha1, Pdha2, Pdhb, Pdhx, Pdk1, Pdk2, Pdk3,
Pdk4, Pdp1, Pdpn, Pdpr, Pdzd11, Pecr, Peds1, Per2, Pex13, Pex2, Pex5, Pex7, Pfas, Pfkfb1, Pfkfb2, Pfkfb3, Pfkfb4, Pfkl, Pfkm, Pfkp, Pgam1, Pgam2, Pgd, Pgk1, Pgk2,
Phgdh, Phyh, Pibf1, Pipox, Pklr, Pkm, Pla2g10, Pla2g1b, Pla2g2f, Pla2g3, Pla2g4a, Pla2g4d, Pla2g4f, Pla2g5, Plaa, Plin3, Plin5, Plp1, Pm20d1, Pnlip, Pnliprp1, Pnliprp2, Pnpla3, Pnpla8, Pon1,
Pon2, Pon3, Por, Ppa2, Ppara, Ppard, Pparg, Ppargc1a, Ppat, Ppm1k, Ppp2ca, Prdx4, Prg3, Prkaa1, Prkaa2, Prkaca, Prkag1, Prkag2, Prkag3, Prkar2b, Prmt3, Prodh, Prodh2, Prox1, Prxl2b,
Prxl2c, Psat1, Psen1, Psph, Ptgds, Ptges, Ptges2, Ptges3, Ptges3l, Ptgis, Ptgr1, Ptgr2, Ptgs1, Ptgs2, Pycr1, Pycr2, Pycr3, Qki, Qprt, Ran, Rasl2-9, Rbp1, Rdh1, Rdh10, Rdh16,
Rdh16f2, Rdh19, Rdh9, Renbp, Rgn, Rimkla, Rimklb, Rptor, Sardh, Scap, Scd1, Scd2, Scd3, Scd4, Scly, Sco1, Scp2, Sdha, Sdhb, Sds, Sdsl, Selenon, Sephs1, Sephs2, Sesn2,
Sgpl1, Shmt1, Shmt2, Sigmar1, Sirt1, Sirt2, Sirt4, Sirt6, Slc16a1, Slc16a3, Slc22a13, Slc23a2, Slc25a12, Slc25a17, Slc25a2, Slc25a44, Slc27a1, Slc27a2, Slc27a3, Slc27a4, Slc27a5, Slc27a6, Slc2a6, Slc35a1, Slc37a4,
Slc38a8, Slc39a8, Slc45a3, Slc4a1, Slc4a4, Slc5a6, Slco1a1, Slco1a6, Snca, Sord, Sox9, Sp7, Sphk1, Src, Srd5a2, Srebf1, Srr, St3gal1, St6gal1, St6gal2, Star, Stard4, Stat3, Sucla2, Suclg1,
Suclg2, Sult1b1, Sult1c1, Sult1e1, Sult2a1, Sult2a2, Sult2a3, Sult2a4, Sult2a5, Sult2a6, Sult2a7, Sult2a8, Sult2b1, Syk, Tat, Tbxas1, Tdh, Tdo2, Tecr, Tecrl, Th, Thap4, Them4, Tigar, Tkfc,
Tlr2, Tlr4, Tmem135, Tnfrsf1a, Tnxb, Tph1, Tph2, Tpi1, Tpk1, Trex1, Trib3, Trim63, Trp53, Twist1, Tysnd1, Ubr4, Uchl1, Ucp2, Ucp3, Ugdh, Ugt1a6a, Ugt2a1, Ugt2a2, Ugt2a3, Upb1,
Uroc1, Urod, Uros, Vdac1, Vnn1, Vnn3, Wdtc1, Xpo4, Xylb, Yap1, Zbtb20, Zbtb7a
